Organism: Homo sapiens
Source: LncTarD

Positively regulated targets (7):
- MAPK: Lung cancer, chemoresistance(+);prognosis(-); PMID 32533982
- EP300 (EP300 lysine acetyltransferase): Biliary disease, interact with protein, cell proliferation(+);fibrotic(+); PMID 34953958
- SMAD3 (SMAD family member 3): Cervical cancer, ceRNA(miR-143-3p), cell proliferation(+);cell migration(+);apoptosis process(-); PMID 32774166
- ACTA2 (actin alpha 2, smooth muscle): Hepatocellular carcinoma, cell proliferation(+);cell metastasis(+); PMID 28088733
- GRB2 (growth factor receptor bound protein 2): Lung adenocarcinoma, ceRNA(miR-634), cell proliferation(+);cell metastasis(+);cell invasion(+); PMID 32160453
- CXCL2 (C-X-C motif chemokine ligand 2): Ovarian cancer, ceRNA(miR-532-5p), cell proliferation(+);cell metastasis(+);apoptosis process(-); PMID 34093945
- BCL2L11 (BCL2 like 11): Colon adenocarcinoma, ceRNA(miR-4428), cell proliferation(-);prognosis;apoptosis process(+); PMID 33845844

Regulator (lncRNA or gene): ACTA2-AS1 (ACTA2 antisense RNA 1)
